Organism: Homo sapiens
Source: miEAA, GO Annotations indirect mature

microRNAs (4):
- hsa-miR-1226-3p
- hsa-miR-204-5p
- hsa-miR-21-5p
- hsa-miR-335-5p

microRNA set: prevention of polyspermy (GO:0060468)
